Organism: Drosophila melanogaster
Source: Alliance of Genome Resources disease annotations
Evidence codes: IEA electronic annotation

Associated genes (1):
- mAChR-A (muscarinic Acetylcholine Receptor, A-type): implicated via orthology, IEA based on CHRM3 (Hsa)

Disease: prune belly syndrome
A syndrome that is characterized by megacystis with disorganized detrusor muscle, cryptorchidism, and thin abdominal musculature with overlying lax skin and that has material basis in homozygous mutation in the CHRM3 gene on chromosome 1q43.
Identifier: DOID:0060889
Synonyms: abdominal muscle deficiency syndrome; absence of abdominal muscles with urinary tract abnormality and cryptorchidism; congenital absence of the abdominal muscles; Eagle-Barrett syndrome; EGBRS; Obrinsky syndrome
Parent terms: is a autosomal recessive disease; is a syndrome; is a Multiple Abnormalities
